Organism: Schizosaccharomyces pombe
Source: Gene Ontology annotations
Aspect: cellular component
Evidence codes: IBA biological aspect of ancestor; ISO sequence orthology

Genes annotated directly (1):
- cka1 (serine/threonine protein kinase Cka1): part of, ISO

Genes annotated directly: part of, IBA (4):
utp22, rrp7, ckb1, ckb2

GO term: UTP-C complex
A protein complex that forms a subcomplex of the 90S preribosome. In S. cerevisiae, it is composed of Rrp7p, Utp22p, Ckb1p, Cka1p, Ckb2p and Cka2p.
Identifier: GO:0034456
Synonyms: Rrp7p-containing subcomplex of 90S preribosome
Parent terms: is a nuclear protein-containing complex; part of nucleolus; part of 90S preribosome
